# endochondral bone morphogenesis

Organism: Homo sapiens
Source: Harmonizome dataset GO Biological Process Annotations 2025
Set type: biological process
Association: gene-biological process associations from curated gene annotations
Measurement: association by literature curation

The process in which bones are generated and organized as a result of the conversion of initial cartilaginous anlage into bone. (Gene Ontology, GO_0060350)

Genes (13):
TRPV4, FGFR3, FOXC1, MEF2C, BMPR2, BMPR1B, HOXA11, BMP4, TMEM119, INPPL1, SCX, COL13A1, DLX5

Link: http://amigo.geneontology.org/amigo/term/GO:0060350
